Relations of Saccharomyces cerevisiae MSH6 in curated interaction databases, through Pathway Commons

MSH6 interacts with CCR4 (BioGRID) [PMID 29158339]; DNA2 (IntAct) [PMID 16429126]; LCD1 (IntAct/BioGRID) [PMID 11805826, 16429126]; MLH1 (BioGRID) [PMID 12529393, 15811858, 24550389, 24811092]; MSH2 (IntAct/BioGRID) [PMID 8723353, 8816473, 9374523, 9545323, 9819445, 10480869 and 26 more]; MSH3 (IntAct/BioGRID) [PMID 11805826, 16429126]; NAB2 (BioGRID) [PMID 19840948]; PGK1 (IntAct) [PMID 16429126]; PMS1 (IntAct/BioGRID) [PMID 15811858, 20080788, 24550389, 24811092]; RAD51 (IntAct) [PMID 16429126]; RAD52 (IntAct/BioGRID) [PMID 11805826, 16429126]; REV1 (BioGRID) [PMID 26903512]; SSA2 (IntAct) [PMID 16429126, 19536198]; TOP3 (IntAct/BioGRID) [PMID 11805826, 16429126].
MSH6 is in a complex with MSH2 (IntAct) [PMID 10347163, 10915870, 14681455, 17592146].